Organism: Homo sapiens
Source: Enrichr library Rare Diseases AutoRIF Gene Lists
Set type: genes associated with a disease
Resource: https://amp.pharm.mssm.edu/geneshot/

Genes (12):
GJA8, CRYGD, CRYBB1, MYC, CRYGC, CRYAA, ABCA3, CRYBA4, CRYBA1, SLC4A11, MAF, MAB21L2

Set: Cataract microcornea syndrome
